Organism: Mus musculus
Source: Alliance of Genome Resources disease annotations
Evidence codes: IEA electronic annotation

Associated genes (1):
- Wdr4 (WD repeat domain 4): implicated via orthology, IEA based on WDR4 (Hsa)

Disease: Galloway-Mowat syndrome 6
A Galloway-Mowat syndrome that has material basis in homozygous or compound heterozygous mutation in the WDR4 gene on chromosome 21q22.
Identifier: DOID:0061289
Synonyms: GAMOS6
Parent terms: is a autosomal recessive disease; is a Galloway-Mowat syndrome
